# absent mandibular canal

Organism: Mus musculus
Source: Mouse Genome Informatics, Mammalian Phenotype annotations of single-gene genotypes

absence of the canal that is normally located within the internal aspect of the mandible and contains the inferior alveolar nerve, artery and the vein

Genes whose perturbation gives this phenotype (1):
- Fign (fidgetin): Fign<fi>/Fign<fi>

Identifier: MP:0030233
Synonyms: absent inferior dental canal
Parent terms: is a abnormal mandibular canal morphology
